Organism: Gallus gallus
Source: Gene Ontology annotations
Aspect: biological process
Evidence codes: IEA electronic annotation

Genes annotated directly (1):
- TRPM2 (transient receptor potential cation channel subfamily M member 2): involved in, IEA

GO term: cellular response to temperature stimulus
Any process that results in a change in state or activity of a cell (in terms of movement, secretion, enzyme production, gene expression, etc.) as a result of a temperature stimulus.
Identifier: GO:0071502
Synonyms: cellular response to thermal stimulus
Parent terms: is a response to temperature stimulus
